Organism: Xenopus tropicalis
Source: Gene Ontology annotations
Aspect: biological process
Evidence codes: IBA biological aspect of ancestor; IEA electronic annotation

Genes annotated directly (2):
- cavin1 (caveolae associated protein 1): involved in, IBA
- rrn3: acts upstream of or within, IEA | involved in, IBA

Further genes annotated to more specific terms (2):
- polr1e (polymerase (RNA) I polypeptide E)
- taf1b (TATA-box binding protein associated factor, RNA polymerase I, B)

GO term: transcription initiation at RNA polymerase I promoter
A transcription initiation process that takes place at a RNA polymerase I gene promoter. Ribosomal RNAs (rRNA) genes are transcribed by RNA polymerase I.
Identifier: GO:0006361
Synonyms: transcription initiation from Pol I promoter; transcription initiation from RNA polymerase I promoter
Parent terms: is a DNA-templated transcription initiation; part of transcription by RNA polymerase I
Child terms with annotated genes: RNA polymerase I preinitiation complex assembly (2)
